# Coronal hypospadias

Organism: Homo sapiens
Source: Human Phenotype Ontology gene annotations

A mild form of hypospadias in which the urethra opens just under the corona glandis, that is, where the head of the penis meets the shaft.

Genes with this phenotype in their diseases (4):
- FGFR2 (fibroblast growth factor receptor 2): LADD syndrome 1 (OMIM:149730)
- NIPBL (NIPBL cohesin loading factor): Cornelia de Lange syndrome 1 (OMIM:122470, 1/1)
- PAICS (phosphoribosylaminoimidazole carboxylase and phosphoribosylaminoimidazolesuccinocarboxamide synthase): PHOSPHORIBOSYLAMINOIMIDAZOLE CARBOXYLASE DEFICIENCY (OMIM:619859, 1/1)
- TBX22 (T-box transcription factor 22): Abruzzo-Erickson syndrome (ORPHA:921, very frequent)

Identifier: HP:0008743
Parent terms: is a Penile hypospadias
